GO term: coenzyme A catabolic process
Species: Homo sapiens
Database: Gene Ontology annotations
Description: The chemical reactions and pathways resulting in the breakdown of coenzyme A, 3'-phosphoadenosine-(5')diphospho(4')pantatheine, an acyl carrier in many acylation and acyl-transfer reactions in which the intermediate is a thiol ester.
Identifier: GO:0015938
Synonyms: CoA catabolism; coenzyme A breakdown; coenzyme A catabolism; coenzyme A degradation
Parent terms: is a coenzyme A metabolic process; is a sulfur compound catabolic process; is a purine-containing compound catabolic process; is a nucleoside phosphate catabolic process
Aspect: biological process
Evidence codes: IBA biological aspect of ancestor; IEA electronic annotation; ISS sequence or structural similarity

Genes annotated directly (4):
- NUDT8 (nudix hydrolase 8): involved in, ISS; IBA
- NUDT19 (nudix hydrolase 19): involved in, ISS; IEA
- VNN1 (vanin 1): involved in, IEA
- NUDT7 (nudix hydrolase 7): involved in, ISS; IBA
